Organism: Mus musculus
Source: MSigDB 2026.2.Mm, GO biological process

Members (52):
- Abr (active BCR-related gene)
- Ada (adenosine deaminase)
- Adora1 (adenosine A1 receptor)
- Adtrp (androgen dependent TFPI regulating protein)
- AI182371 (expressed sequence AI182371)
- Akt1 (Akt serine/threonine kinase 1)
- Apod (apolipoprotein D)
- Bcr (BCR activator of RhoGEF and GTPase)
- C5ar2 (complement component 5a receptor 2)
- Ccl2 (C-C motif chemokine ligand 2)
- Ccl21a (C-C motif chemokine ligand 21 (serine))
- Ccl21b (C-C motif chemokine ligand 21B (leucine))
- Ccl25 (C-C motif chemokine ligand 25)
- Ccl28 (C-C motif chemokine ligand 28)
- Ccn3 (cellular communication network factor 3)
- Cd200 (CD200 molecule)
- Cd200r1 (CD200 receptor 1)
- Cd300a (CD300A molecule)
- Cd69 (CD69 antigen)
- Cxcl12 (C-X-C motif chemokine ligand 12)
- Cyp19a1 (cytochrome P450, family 19, subfamily a, polypeptide 1)
- Dpp4 (dipeptidylpeptidase 4)
- Dusp1 (dual specificity phosphatase 1)
- Emilin1 (elastin microfibril interfacer 1)
- Gcsam (germinal center associated, signaling and motility)
- Gdf15 (growth differentiation factor 15)
- Gpr18 (G protein-coupled receptor 18)
- Grem1 (gremlin 1, DAN family BMP antagonist)
- Hc (hemolytic complement)
- Hoxa7 (homeobox A7)
- Ifnb1 (interferon beta 1, fibroblast)
- Il27ra (interleukin 27 receptor, alpha)
- Il33 (interleukin 33)
- Klrk1 (killer cell lectin-like receptor subfamily K, member 1)
- Lrch1 (leucine-rich repeats and calponin homology (CH) domain containing 1)
- Mia3 (MIA SH3 domain ER export factor 3)
- Mif (macrophage migration inhibitory factor (glycosylation-inhibiting factor))
- Mmp28 (matrix metallopeptidase 28 (epilysin))
- Nbl1 (NBL1, DAN family BMP antagonist)
- Padi2 (peptidyl arginine deiminase, type II)
- Plcb1 (phospholipase C, beta 1)
- Ptger2 (prostaglandin E receptor 2 (subtype EP2))
- Ptger4 (prostaglandin E receptor 4 (subtype EP4))
- Rabgef1 (RAB guanine nucleotide exchange factor (GEF) 1)
- Rin3 (Ras and Rab interactor 3)
- Ripor2 (RHO family interacting cell polarization regulator 2)
- Sell (selectin, lymphocyte)
- Slamf8 (SLAM family member 8)
- Slit2 (slit guidance ligand 2)
- Stap1 (signal transducing adaptor family member 1)
- Tnfaip6 (tumor necrosis factor alpha induced protein 6)
- Wasl (WASP like actin nucleation promoting factor)

Gene list: GOBP_NEGATIVE_REGULATION_OF_LEUKOCYTE_MIGRATION
negative regulation of leukocyte migration
Exact source: GO:0002686
